Organism: Homo sapiens
Source: DisGeNET, curated associations
Class: Neoplastic Process

Associated genes (7):
- IDH1 (isocitrate dehydrogenase (NADP(+)) 1): score 0.40; CTD; 1 papers
- IDH2 (isocitrate dehydrogenase (NADP(+)) 2): score 0.40; CTD; 1 papers
- DTX1 (deltex E3 ubiquitin ligase 1): score 0.30; CTD; 1 papers
- GDNF (glial cell derived neurotrophic factor): score 0.30; CTD; 1 papers
- HES1 (hes family bHLH transcription factor 1): score 0.30; CTD; 1 papers
- HEY1 (hes related family bHLH transcription factor with YRPW motif 1): score 0.30; CTD; 1 papers
- GFOD3P (Gfo/Idh/MocA-like oxidoreductase domain containing 3, pseudogene): score 0.30; CTD; 1 papers

Disease: Well Differentiated Oligodendroglioma
UMLS: C0751396
